# Dedifferentiation and Metastatic Progression in Melanoma

Organism: Homo sapiens
Source: Enrichr library Elsevier Pathway Collection
Set type: genes taking part in a curated pathway
Resource: http://www.transgene.ru/disease-pathways/

Genes (38):
- MMP2 (matrix metallopeptidase 2)
- AKT1 (AKT serine/threonine kinase 1)
- PDPK1 (3-phosphoinositide dependent protein kinase 1)
- ADAM17 (ADAM metallopeptidase domain 17)
- MET (MET proto-oncogene, receptor tyrosine kinase)
- WNT5A (Wnt family member 5A)
- FZD5 (frizzled class receptor 5)
- DLL4 (delta like canonical Notch ligand 4)
- LAMC2 (laminin subunit gamma 2)
- CDH1 (cadherin 1)
- JAG1 (jagged canonical Notch ligand 1)
- KISS1 (KiSS-1 metastasis suppressor)
- MIR182 (microRNA 182)
- SNAI2 (snail family transcriptional repressor 2)
- EFNA1 (ephrin A1)
- MCAM (melanoma cell adhesion molecule)
- TRPM1 (transient receptor potential cation channel subfamily M member 1)
- ROR2 (ROR family WNT receptor 2)
- DLL1 (delta like canonical Notch ligand 1)
- CAV1 (caveolin 1)
- CDH2 (cadherin 2)
- FOXO3 (forkhead box O3)
- EPAS1 (endothelial PAS domain protein 1)
- MMP14 (matrix metallopeptidase 14)
- SNAI1 (snail family transcriptional repressor 1)
- CDH5 (cadherin 5)
- JAG2 (jagged canonical Notch ligand 2)
- EPHA2 (EPH receptor A2)
- NEDD9 (neural precursor cell expressed, developmentally down-regulated 9)
- NOTCH4 (notch receptor 4)
- MITF (melanocyte inducing transcription factor)
- NODAL (nodal growth differentiation factor)
- PTK2 (protein tyrosine kinase 2)
- CD44 (CD44 molecule (IN blood group))
- FZD2 (frizzled class receptor 2)
- VIM (vimentin)
- POU5F1 (POU class 5 homeobox 1)
- RBPJ (recombination signal binding protein for immunoglobulin kappa J region)
